GO term: serine O-acyltransferase activity
Species: Canis lupus familiaris
Database: Gene Ontology annotations
Description: Catalysis of the reaction: a fatty acyl-CoA + L-seryl-[protein] = CoA + O-fatty acyl-L-seryl-[protein].
Identifier: GO:0016412
Parent terms: is a acyltransferase activity, transferring groups other than amino-acyl groups
Aspect: molecular function
Evidence codes: IBA biological aspect of ancestor; IEA electronic annotation

Genes annotated directly (1):
- MBOAT4 (membrane bound O-acyltransferase domain containing 4): enables, IBA; IEA
